Organism: Homo sapiens
Source: Enrichr library PFOCR Pathways 2023
Set type: genes read from a pathway figure of a published paper
Resource: https://pfocr.wikipathways.org/

Genes (12):
- ATP7A (ATPase copper transporting alpha)
- SNAPIN (SNAP associated protein)
- ATG5 (autophagy related 5)
- NOS2 (nitric oxide synthase 2)
- TBK1 (TANK binding kinase 1)
- GBP1 (guanylate binding protein 1)
- ATG4B (autophagy related 4B cysteine peptidase)
- IRGM (immunity related GTPase M)
- GBP7 (guanylate binding protein 7)
- LRRK2 (leucine rich repeat kinase 2)
- IRGM2
- GBP2 (guanylate binding protein 2)

Set: PMC4150610 F2
Study: PMC4150610
